# rno-miR-219a-1-3p

Organism: Rattus norvegicus
Source: miRDB v6.0
Method: targets predicted by MirTarget, scored from 50 to 100; a score above 80 is most likely real

Predicted targets, score 80 to 90 (13):
Rgl2 Zfp317 Cdh23 Ccnj Rabgap1 Ndor1 Bcl2l1 Oma1 Dynlt3 Magt1 Slc24a2 Opcml Nptn

Predicted targets, score 90 to 100 (5):
Memo1 Proser3 Rbfox1 Tnrc6b Ubn1
